miRNA regulation of DNA Damage Response Mus musculus WP2087
Mus musculus, Enrichr library WikiPathways 2016

Set type: genes taking part in a curated pathway
Resource: http://www.wikipathways.org/index.php/Download_Pathways

Genes (64):
- Ccnd1 (cyclin D1)
- Rad50 (RAD50 double strand break repair protein)
- Cdkn1a (cyclin dependent kinase inhibitor 1A)
- Ccnb3 (cyclin B3)
- Rad52 (RAD52 homolog, DNA repair protein)
- Rfc1 (replication factor C (activator 1) 1)
- Rad51 (RAD51 recombinase)
- Mcm7 (minichromosome maintenance complex component 7)
- Rpa2 (replication protein A2)
- H2ax (H2A.X variant histone)
- Rrm2b (ribonucleotide reductase M2 B (TP53 inducible))
- Tlk1 (tousled-like kinase 1)
- Rad17 (RAD17 checkpoint clamp loader component)
- Cdk4 (cyclin dependent kinase 4)
- E2f1 (E2F transcription factor 1)
- Chek2 (checkpoint kinase 2)
- Cdk5 (cyclin dependent kinase 5)
- Cdk1 (cyclin dependent kinase 1)
- Ddb2 (damage specific DNA binding protein 2)
- Mre11a (MRE11A homolog A, double strand break repair nuclease)
- Casp9 (caspase 9)
- Bid (BH3 interacting domain death agonist)
- Casp8 (caspase 8)
- Sesn1 (sestrin 1)
- Fas (Fas cell surface death receptor)
- TNFRSF10A
- Casp3 (caspase 3)
- Cdc25a (cell division cycle 25A)
- Ccnd3 (cyclin D3)
- Hus1b (HUS1 checkpoint clamp component B)
- Bax (BCL2-associated X protein)
- Gadd45g (growth arrest and DNA-damage-inducible 45 gamma)
- Abl1 (Abl proto-oncogene 1, non-receptor tyrosine kinase)
- Brca1 (breast cancer 1, early onset)
- Pidd1 (p53 induced death domain protein 1)
- Cdkn1b (cyclin dependent kinase inhibitor 1B)
- Cdk2 (cyclin dependent kinase 2)
- Rad9a (RAD9 checkpoint clamp component A)
- Mdm2 (MDM2 proto-oncogene)
- Atr (ataxia telangiectasia and Rad3 related)
- Ccnb2 (cyclin B2)
- Nbn (nibrin)
- Ccng1 (cyclin G1)
- Creb1 (cAMP responsive element binding protein 1)
- Trp53 (transformation related protein 53)
- Sfn (stratifin)
- Ccne2 (cyclin E2)
- Atm (ataxia telangiectasia mutated)
- Cdc25c (cell division cycle 25C)
- Ccnd2 (cyclin D2)
- Rad1 (RAD1 checkpoint DNA exonuclease)
- Atrip (ATR interacting protein)
- Tlk2 (tousled-like kinase 2 (Arabidopsis))
- Apaf1 (apoptotic peptidase activating factor 1)
- Ccne1 (cyclin E1)
- Fancd2 (Fanconi anemia, complementation group D2)
- Ccnb1 (cyclin B1)
- Gadd45a (growth arrest and DNA-damage-inducible 45 alpha)
- Chek1 (checkpoint kinase 1)
- Smc1a (structural maintenance of chromosomes 1A)
- Gadd45b (growth arrest and DNA-damage-inducible 45 beta)
- Cdk6 (cyclin dependent kinase 6)
- Rb1 (RB transcriptional corepressor 1)
- Pml (promyelocytic leukemia)
